Disease: congenital symmetric circumferential skin creases 2
Species: Caenorhabditis elegans
Database: Alliance of Genome Resources disease annotations
Description: A multiple benign circumferential skin creases on limbs characterized by folding of excess skin, which leads to ringed creases, primarily of the limbs, intellectual disability, cleft palate, and dysmorphic features that has material basis in heterozygous mutation in the MAPRE2 gene on chromosome 18q12.1-q12.2.
Identifier: DOID:0112243
Synonyms: CSCSC2; MAPRE2-related condition
Parent terms: is a autosomal dominant disease; is a multiple benign circumferential skin creases on limbs
Evidence codes: IEA electronic annotation

Associated genes (3):
- ebp-1 (microtubule End Binding Protein): implicated via orthology, IEA based on MAPRE2 (Hsa)
- ebp-2 (Calponin homology domain-containing protein): implicated via orthology, IEA based on MAPRE2 (Hsa)
- ebp-3 (EB1 C-terminal domain-containing protein): implicated via orthology, IEA based on MAPRE2 (Hsa)
